Organism: Bos taurus
Source: Gene Ontology annotations
Aspect: cellular component
Evidence codes: IEA electronic annotation

Genes annotated directly (2):
- LOC100139670 (interferon-induced protein with tetratricopeptide repeats 1): located in, IEA
- KPNA2 (karyopherin subunit alpha 2): located in, IEA

GO term: host cell
A cell within a host organism. Includes the host plasma membrane and any external encapsulating structures such as the host cell wall and cell envelope.
Identifier: GO:0043657
Parent terms: is a host cellular component
